Organism: Homo sapiens
Source: Harmonizome dataset CCLE Cell Line Gene CNV Profiles
Set type: cell line
Association: gene-cell line associations by copy number variation of gene across cell lines
Measurement: copy number variation by microarray

High copy number (450):
GK2, LINC00989, PCAT4, ANTXR2, NOMO3, PIGV, SFN, ZDHHC18, GPN2, GPATCH3, ARID1A, NR0B2, NUDC, KDF1, TENT5B, TRNP1, LSM4, PARP16, MADCAM1, CIMAP1D, TPGS1, HMGN2, RPS6KA1, MIR1976, PRDM8,
LOC647859, GTF2H2, OSBPL9, EPS15, MIR761, PDIK1L, SELENON, LOC646471, MTFR1L, PAQR7, MIR3917, AUNIP, TRIM63, SLC30A2, STMN1, LDLRAP1, EXTL1, PAFAH2, MAN1C1, MACO1, PGPEP1, RHCE, NRDC, TTC39A, SRSF10,
PNRC2, MYOM3, DHDDS, LIN28A, FAM110D, ZNF593, CATSPER4, CNKSR1, SH3BGRL3, CEP85, RNF11, C1orf185, NAIP, RP9, NMRAL2P, CD52, ZNF683, CRYBG2, UBXN11, GUSBP9, TMEM50A, NAA11, BBS9, RASL11B, LINC01618,
LRRC66, SGCB, ERVMER34-1, DANCR, SNORA26, MIR4449, CSF3R, ASPHD2, PPCS, C1orf210, THRAP3, DCUN1D4, SPATA18, USP46, MED8, HYI, SZT2, STK40, PTPRF, KDM4A-AS1, KDM4A, ZMYND12, PPIH, CCDC30, YBX1,
C1orf50, P3H1, LOC100129924, ZNF691, CLDN19, ERMAP, SVBP, SLC2A1-DT, TMEM125, LSM10, MNMIP1, EVA1B, MRPS15, C11orf58, MIR4255, SCFD2, RIMKLA, ELOVL1, CDC20, SLC2A1, EBNA1BP2, CFAP144, CFAP57, OSCP1, ST3GAL3,
DDX18, MIR5581, MEAF6, ZC3H12A, LITATS1, IFNA22P, PLEKHA7, API5, GRIK3, INSIG2, FOXJ3, GUCA2B, GUCA2A, MPL, TIE1, TTC17, CCDC93, MTRNR2L1, CSNK2A3, DPYSL3, JAKMIP2-AS1, FLJ36000, EDN2, RSPO1, KDR,
MTF1, YRDC, C1orf122, MANEAL, LINC01343, DNALI1, SNIP1, SRD5A3-AS1, MARCO, EN1, DBI, C1QL2, C2orf76, STEAP3, TFCP2L1, CLOCK, TMEM165, TMEM185B, EPB41L5, LINC01101, INHBB, RALB, HIVEP3, RNU6-35P, FIP1L1,
EPHA10, GNL2, CDCA8, AIRIM, INPP5B, MIR3659, SOX6, SRD5A3, TMEM37, SCTR, RNU4ATAC, LNX1-AS1, CLASP1, LNX1-AS2, USP17L4, MIR4299, LNX1, POLN, CALCB, KIT, CFAP221, TMEM177, PTH, POU3F1, UTP11,
FHL3, SF3A3, PTPN4, GSX2, GLI2, COPB1, CALCA, CYP2R1, INSC, TPSG1, CACNA1H, GALNT18, TPSB2, TPSAB1, GNPTG, TSR3, BAIAP3, UBE2I, TPSD1, C1QTNF8, SSTR5, SSTR5-AS1, TSN, NIFK, NIFK-AS1,
PSMA1, LRRC4C, FAM27E5, RPL21P44, CHIC2, SOX8, LMF1, PDGFRA, CRAMP1, UNKL, BMAL1, BTBD10, PDE3B, MIR30C1, MIR30E, FAR1, NFYC-AS1, TMEM204, RRAS2, MIR3177, JPT2, UQCC4, MYCBP, RRAGC, ANTKMT,
METRN, HAGHL, CCDC78, CIAO3, FAM234A, ARHGDIG, RGS11, PRR25, GNG13, MIR662, CHTF18, RPUSD1, RIMS3, CTPS1, SCMH1, SLFNL1, SLFNL1-AS1, IFT140, MPG, DKK3, CCDC154, CLCN7, SPON1, GJA9, GJA9-MYCBP,
FBXL16, PRSS27, PDIA2, MTRNR2L4, ZNF174, OR2C1, ZSCAN32, NAA60, ZNF597, C16orf90, MSLN, NHLRC4, RAB26, MIR4516, SNORD60, MIR3180-5, SLC9A9, NLRC3, PIGQ, OCM, MIR3176, PRR35, PARVA, NFYC, NME4,
PGAP6, LOC100134368, AXIN1, MIR5587, DECR2, LINC00235, CAPN15, TELO2, PTX4, IGFALS, NUBP2, HAGH, SPSB3, NME3, MRPS34, EME2, MICAL2, USP47, AKIRIN1, NDUFS5, MACF1, MAPK8IP3, MIR1225, TEDC2, TBC1D24,
NTN3, METTL26, MCRIP2, WFIKKN1, ZNF815P, WDR90, RHOT2, STUB1, JMJD8, RHBDL1, WDR24, MIR3178, ATP6V0C, AMDHD2, CEMP1, ABCA17P, CCNF, MEFV, OR1F1, ZNF200, OR1F2P, IFT38, LINC00921, ZNF263, ZNF75A,
TIGD7, KCNQ4, CITED4, PKD1, MLST8, LUC7L, TRAF7, CASKIN1, SNHG9, SNORA10, RPS2, SNORA78, SNORA64, MSRB1, NDUFB10, RPL3L, ZNF598, NPW, SYNGR3, NTHL1, HS3ST6, NHERF2, GFER, NOXO1, RNF151,
TBL3, FAHD1, LINC00254, LINC00958, ZNF684, SLX4, DNASE1, MEIOB, MRPL28, RAB11FIP3, LINC00515, MIR155, MIR155HG, ATP5PF, GABPA, JAM2, RHBDL2, E4F1, BRICD5, ECI1, DNASE1L2, PGP, ZSCAN10, ZNF213, ZNF205,
ZNF205-AS1, PRSS21, ELOB, SRRM2, FLYWCH2, PRSS33, PRSS41, PRSS30P, ZG16B, FLYWCH1, KREMEN2, SRRM2-AS1, RAB40C, PRSS22, RASSF10, TEAD1, APP, USP17L1, EXO5, POLR3K, LINC00158, LOC339622, RNPS1, MIR4717, MIR3677,
MIR940, ABCA3, CLDN9, GREP1, PKMYT1, TNFRSF12A, HCFC1R1, PAQR4, CLDN6, THOC6, LOC100128770, BICDL2, MMP25, IL32, TSC2, RNF216, CNTNAP5, CREBBP, TRAP1, ZFP69, LINC00161, SNRNP25, ZFP69B, SMAP2, NPRL3

Low copy number (428):
LINC00173, GLO1, PXMP2, BPIFB4, SPRING1, NGEF, MAP1LC3B2, INO80, SNORC, ZNG1A, GIGYF2, TRIM8, PCBP3, SYN2, GPR137C, EIF1, GAST, HAP1, KRT32, KRT35, KRT19, KRT15, KRT13, KRT36, KRT42P,
KRT17, KRT14, JUP, P3H4, FKBP10, KRT16, KRT9, CD300LG, PPY, MPP2, NT5C3B, DNAJC7, KLHL10, CNP, ODAD4, NKIRAS2, KLHL11, ZNF385C, FAM215A, G6PC3, HDAC5, MPP3, TMEM101, NAGS, SOST,
DUSP3, LSM12, CFAP97D1, DHX8, ETV4, COPS7B, MIR1471, NPPC, PDE6D, HSD17B1, NAGLU, CNTD1, LINC00671, WNK4, COA3, VPS25, BECN1, RAMP2-AS1, CNTNAP1, G6PC1, CCR10, AOC3, PLEKHH3, TUBG2, AOC2,
RAMP2, AOC4P, MLX, PSMC3IP, COASY, PTGES3L-AARSD1, AARSD1, VAT1, RPL27, RND2, PSME3, MIR2117, IFI35, PTGES3L, TUBG1, EZH1, NBR2, CDK12, MIEN1, MIR4728, ORMDL3, NEUROD2, MED1, STAC2, LRRC3C,
RPL19, CACNB1, PNMT, STARD3, TCAP, ZPBP2, EIF4E2, ARL5C, GSDMA, MIR5001, PPP1R1B, GJD3, CHRND, CHRNG, TIGD1, GSDMB, PGAP3, PSMD3, CSF3, IGFBP4, KCNJ13, ARL4D, RARA, CDC6, NR1D1,
ECEL1, THRA, WIPF2, SOX17, ALPI, RAPGEFL1, NBR1, CCDC200, TMEM106A, ALPP, LINC00648, LOC100505782, KRT31, KRT37, KRT34, KRTAP17-1, KRTAP16-1, KRTAP4-2, KRTAP4-6, KRTAP4-4, KRTAP4-5, KRTAP4-3, KRTAP4-1, KRTAP4-9, KRT10-AS1,
KRT23, KRT26, KRT39, KRT25, KRT20, KRT27, KRT10, KRT28, SMARCE1, KRT222, KRTAP3-1, KRT40, KRTAP3-3, KRTAP3-2, KRTAP1-5, KRTAP9-2, KRTAP9-4, KRTAP4-7, KRTAP9-9, HEXIM2, HEXIM1, MAP3K14, GFAP, DNAAF19, SPATA32,
MAP3K14-AS1, C1QL1, FMNL1, KIF18B, GJC1, ARHGAP27, HIGD1B, ADAM11, EFTUD2, GPATCH8, FZD2, MEIOC, CCDC43, LINC02210, ARF2P, CCR7, SNTG1, EFHD1, KRTAP1-3, GRB7, IKZF3, ASB16, ASB16-AS1, HROB, RUNDC3A,
TMUB2, ATXN7L3, SLC25A39, FAM171A2, GRN, UBTF, KRTAP9-8, LOC100129027, PDZD9, CASC3, MSL1, ATP6V1H, MRPL15, LYPLA1, TCEA1, NPBWR1, COPRS, UTP6, LINC01299, ARMC1, PDE7A, MTFR1, ACBD4, RP1, SBF1P1,
LINC01289, RPS20, SNORD54, MOS, SLC4A1, STH, LRFN5, MARK1, KRT38, LINC00974, HCRT, KCNH4, GHDC, HSPB9, KAT2A, RAB5C, ACLY, DHX58, PYY, MEOX1, MIR5010, RUNDC1, RETREG3, FBXL20, TNS4,
TOP2A, ECEL1P2, GLIPR1L2, KRR1, GLIPR1, CHCHD7, SDR16C5, LINC00968, PLAG1, KRT33A, KRTAP9-1, KRTAP4-12, KRTAP4-8, KRT12, KRT24, NKAIN3, GGH, YTHDF3, TTPA, DBF4B, MAPT-IT1, MIR4470, ASPH, PLEKHM1, PFKP,
TGS1, TMEM68, RGS20, LOC339529, PENK, COL6A2, DIP2A-IT1, COL6A1, LSS, FTCD, SPATC1L, MCM3AP-AS1, DNAJC5B, NMT1, DCAKD, STAT5B, CAVIN1, ATP6V0A1, STAT3, LINC00588, LOC286177, UBXN2B, CYP7A1, BPNT2, SDCBP,
NSMAF, LOC100507651, PHLDA1, NAP1L1, MED24, KRTAP4-11, RAB2A, CA8, LOC100130298, KRTAP1-1, LRRC37B, SH3GL1P1, PSMD11, CDK5R1, RHOT1, ARGFXP2, C17orf75, MIR632, C21orf58, MCM3AP, YBEY, SLC35F4, FAAH2, STAT5A, LINC00910,
IARS1, TOX, SPPL2C, LOC644172, MAPT-AS1, ZNF207, KRTAP9-3, S100B, OPRK1, PCNT, ALPG, KANSL1-AS1, KRT33B, BRCA1, MAPT, CDKN2C, FAF1, SLC19A1, MYO1D, MIR4735, CFHR2, XKR4, PRSS56, ASPM, ZBTB41,
CHD7, LYN, RHBDL3, PLCD3, DIS3L2, KRTAP2-2, F13B, CFH, PRMT2, KRTAP2-3, FAM110B, KCNT2, MSN, SPMAP2L, BCR, DEFB127, PXDNL, DRD2, KRTAP2-4, SIRPG, CEP112, TRIM64B, CRB1, CFHR5, SPANXA2-OT1,
AKT3, PGA3, PGA4, CRHR1, KRTAP2-1, DPP10, KANSL1, LRRC37A4P, CLVS1, PALM2AKAP2, HEATR1, LGALS8-AS1, LGALS8, MTR, DIP2A, NF1, PTEN, ERBB2, CDK11A, CDK11B, RTP4, RPL39L, SGCZ, SST, RTP2,
LOC100131635, SLC35E2A, EGFEM1P, MASP1, RTP1, NBDY, BCL6, GRHL2, ITGA2B, TMEM207, TPRG1-AS2, MIR944, GMNC, SNAR-I, CLDN1, CLDN16, OSTN, COL18A1, PYDC2, P3H2, CCDC50, UTS2B, SOX5, CFHR4, PFN4,
FKBP1B, TP53I3, SF3B6

Set: BECKER
